mmu-miR-3066
Mus musculus, Enrichr library TargetScan microRNA 2017

Set type: predicted targets of a microRNA
Resource: http://www.targetscan.org/

Genes (1466):
Pgrmc2, Zfp28, Klrg1, Bcl2l11, Mcmdc2, Fam131c, Postn, Nrip2, Eaf1, Abcc6, Dcc, Mall, Adcy2, Cuedc1, Ptbp3, Slc7a14, Thy1, Arhgap35, Il22ra1, Srarp, Dio2, Grhl3, C2ORF88, Cux1, Phf24, Akt3,
Rbmxl1, Nudt21, Jcad, Sbds, Il10rb, Syn2, Ror1, Rora, Plek, Magi3, Exosc4, Map1b, Ksr2, Six4, Gata2, Ddx17, Zdhhc21, Slc38a2, Atg7, Fign, Tab2, Irak3, Csrnp3, Trim2, Cds2, Arpc5,
ZNF469, Shisal1, Prkaa1, Ephx2, Prdm8, Dok6, Zfp511, Pck2, Tcf20, C10ORF90, Kpna6, Clmn, Nol9, Rab3b, Ero1a, Clvs1, Dlat, H2az1, Syt2, Zfyve26, Scin, Srd5a3, Hhat, Clec7a, Blk,
Pdik1l, Cand2, Gng4, Eea1, Sv2b, Gabrr1, C22ORF46, Zeb1, Ift20, Mrpl53, Tmem26, Kif24, Abtb3, Tfcp2, Slc26a7, Npas2, Bicral, Syncrip, Dlx3, Rubcn, C17ORF99, Socs2, AW554918, Ube2z, Nhlh2,
Plag1, Cdc42se1, Wipf2, Tmem132e, Sin3a, Irgc, GAB4, Lims1, Csnk1g1, Slc45a2, Nfib, Arnt2, Klf8, Faf2, Pcdh15, Olfm4, Mrrf, Yme1l1, Slfnl1, Lrrc8b, Btrc, Sf3a3, Paqr8, Sall2, Tmem47,
Epm2aip1, Prtg, Gtf3c5, Ubn1, Myh15, Rom1, Ncs1, Mob3c, Trim25, Ildr2, Tafa4, Calb1, S100pbp, Brd4, Acan, Apod, Ndfip2, Aig1, Fmod, Cux2, EIF2S3, Cd5, Rab7, Flg2, Sema5a,
Sntb1, Kbtbd11, Mtx3, Rell1, Npas3, Foxp2, Fa2h, Pten, Sorcs1, Cnot6, Pdgfc, Fuom, Trim56, Taf4b, Depdc5, Cdkl4, Ppp1r14c, Ppp1r3d, Bag5, Nfix, Hs6st3, Nop10, Dmgdh, Kdm7a, Ccn5,
ZNF853, Myot, Kdm4c, PPAN-P2RY11, Kmt2a, Kcnj13, Pggt1b, Pi4k2a, Prr18, Mtcl3, Gas7, Iqsec1, Galnt2, Lmln, Ebf1, Stk32b, Smg1, Osbp, Pbx1, Secisbp2, Setbp1, Gabrg3, Entrep2, Tfdp2, Smc1a,
Sema6d, Gabrb2, Sarm1, Trp53inp1, Zc3h3, Lgr4, C16ORF58, Ubtf, Nfatc1, Dnajc13, Pcdh18, Ccdc178, Ctsb, Col4a5, Crot, Ucma, HLA-DQA1, Mprip, Stau2, Cacng4, Prlr, Foxj3, Samd5, Stk24, Prickle1,
Fhip1a, Tmem63c, Rsl24d1, Pold3, Eeig1, Rnd2, Mab21l2, Ythdc2, Itih6, Rap1gap2, Tenm1, Prc1, Tgfbr2, Corin, Upp2, Scn3a, Clpb, Dcdc2a, Enah, Atat1, Fam228a, Robo2, Rnaseh2c, Edem1, Hip1,
Sned1, Fundc1, Apba1, Tspyl5, Eda, Pde7a, Ppp3ca, Rbm3, Sox5, Snx27, Rapgef3, Cacnb2, Lztr1, Erlec1, Lrrn4cl, Gpr26, Nav3, Wnk4, Tpm3, Arhgef9, Hgf, Ube2q1, Ntsr2, Taf5, Rasgef1a,
Tspan9, Tmem184b, C2cd2, Ndst3, C10ORF76, Ikbip, Pde3b, P2ry13, Frmpd4, Dbt, Fam193b, Rab11fip1, Synpo2, Oca2, Ppp1r13l, Stk3, Zhx3, Srsf1, Uty, Sp1, Scn7a, Arhgef6, Sptlc2, Slc2a8, Tmem220,
Socs3, Spock2, Slc39a10, Xdh, Sord, Uggt1, Ccser1, Olfml3, Cpsf6, Nfic, Sh2b1, Dpf3, Pabir2, Lrrc8e, Peak1, Timp3, Nkd1, Ccdc89, Phc1, Fstl4, Tex2, Zfp90, Phox2a, D630045J12Rik, Kcmf1, Apof,
C10ORF62, Ncaph2, Srpk1, Abhd5, Gmnc, C10ORF55, Dcp1a, Antxr2, Rps6ka2, Rgs6, Appbp2, Slc6a20b, Elk4, Aga, Dchs2, Lmtk2, Foxj2, Cirsr, Tmem121b, Ppp1r9a, Rho, CXORF36, Tgfa, Kcnk3, Hnrnpdl,
Prkca, Ppa1, Fkbp4, Csf1, Snrpb2, Itch, Kif26a, Timm17a, Acsl4, Fat3, Ppt2, Klk12, Sh2d4a, Cdv3, Phf12, Akr1b1, Ark2c, Mgat3, Elovl7, Fam161b, CXORF40A, Lrrtm4, Ccr7, Kctd18, Ephb1,
Msi1, Tmod1, Slc35f6, Pim3, Kdm1b, Rrm2, Rbpms2, Zfp346, Cacng2, Fbxl16, Muc20, Mpp2, Slc25a53, Lgals12, Rab6b, Nudt2, Abce1, Vtcn1, Clcn6, Maml3, Pitrm1, Macc1, Pgm3, Cdk19, Arhgef3,
Fndc3b, Cggbp1, Mctp2, Shroom4, Txlna, Ptpn14, Gpr20, Gabra3, Pcsk5, Itprip, Adgrg2, Asb8, Rab31, Tcf4, Parva, Ptchd1, Sfxn1, Slc24a2, BAGE4, Hsd17b4, C16ORF52, Siah3, C1qtnf3, Tlr5, Spag8,
Tpsg1, Arsb, Nhs, Cherp, Tacr1, Grin3a, Ilf2, Trp53i11, Grm8, Cnnm4, Gtpbp10, Cdh1, Wnt8b, Nek7, Col18a1, Phf20l1, Man1a2, Slc1a3, Ctla4, Kctd16, Amot, Faap100, Elovl3, Nefl, Zfp697,
Rnf111, Lrp12, Tmem25, Sema3a, F2r, Slc18a2, Kpna1, Col11a2, Ptpmt1, Chd1l, Ppat, Tent5d, Pigz, Csnk1a1, Wdr33, Chp2, Fzd4, Aqp2, Rdh10, Nkrf, Ube2ql1, Pcdh7, Il6ra, Ubtd2, Kcnh7,
Zfp354c, ISY1-RAB43, Fxr1, Yap1, Rfx7, Rplp0, Atp8a1, Wdr83, Kcnab3, Ccnt2, Serpinb5, Cdc50b, Slc1a2, Thap6, Srek1ip1, S1pr1, Irs1, C2ORF69, CLLU1, Ankrd12, Chchd4, Psen1, Zfp91, Mical2, Mycbp2,
Rcor3, Nr2c2, Rgma, Dclre1a, Ro60, Rbm15b, Bace1, Dvl1, Gem, C9ORF152, Mtrex, Slmap, Slc5a3, Dnajc6, Mitf, Ranbp17, Capn2, Rimkla, Gtf2e1, Cacna1b, Phlda1, Zxdc, Taok3, Myo6, Runx1t1,
Fbn1, KIAA0368, Pik3cd, Slc26a10, Tmem143, Fermt1, Mecp2, Slc16a6, Epdr1, Cdkl2, Fam13c, Pim1, Aff4, Atxn1, Lhx1, Map6, Bccip, Pou6f1, Pde11a, Add1, Hic1, Fndc9, Il7r, Nfasc, Champ1,
TPD52L3, Chm, Zic3, Pitpnm3, Apln, Foxq1, Rhpn1, Clcc1, S100a9, Tmem151b, Fat2, Cyth3, Gramd4, Mettl8, Aida, Fam163a, KIAA0040, Ice2, Rxra, Kcna1, Zdhhc20, B3galt6, Rpap2, Nbr1, Galnt7,
Vcpip1, Ythdf3, Hycc1, Adgrf2, Tafa5, Erlin2, CES3, Ppp1r3f, Tmf1, BAGE3, Edc3, Arhgap26, Rab35, Adarb2, Grem2, Naa50, B3galnt2, TMEM14B, C3ORF58, Nipa1, Mff, Hemk1, Afg3l2, Sgsh, Manea,
Atp2b4, C1ORF159, Bfar, Lgals8, Ankrd33b, Ptgs1, Cdhr1, Pou2f3, CENPBD1, Pclo, Slc35a4, Chd5, Rfwd3, Rnf144b, Rreb1, Apool, Rab5b, Rasl10b, Ttyh3, Hnf4g, Hpdl, Efcab14, Pptc7, Rb1, Ubl4a,
Srgap2, Eml1, Gna12, Ankrd50, C1ORF141, Rassf3, Megf10, Maco1, Adamts18, Pfkm, Asf1a, Cers6, Abcf3, Prkacb, Agpat3, Ube2d4, Cdk13, Ogg1, Ifng, ZNF660, Dmc1, Mpped2, Uqcrq, Chrna2, Zc3h6,
Pdgfra, Klhl25, Thap2, Diras2, Kctd1, Prkn, Ddhd2, Tnfrsf17, Pgr, Acbd5, Ctdsp2, Fut4, Tsn, Srgap1, Cd3d, Apob, Sox9, Grin2a, Sigmar1, Mfap3, Grik3, Plagl2, Dip2c, Klhl5, Tmem235,
Slc6a6, Maf, Dcx, Dkk1, Col4a3, Irf6, Zfp800, Rhobtb1, Spon1, C1qtnf6, Olr1, Fgf23, Pls3, Itih5, Arid4a, Doc2a, Adipor2, Ube2d1, C17ORF82, Nln, Alpk3, Prkcb, Vipr1, P2RY11, Prkar2b,
Lif, Kctd6, Srm, Cops2, Opalin, Hlcs, Rbmxl2, Slc16a9, Ldlrap1, Kcnn3, Dap, Oxct1, St3gal2, Clca2, Chchd3, Slc4a8, Rnase13, Rin3, Gpatch2l, Clec16a, Ccdc25, C2ORF71, Cox10, Gm2a, Chrna5,
Dtd1, Plekha2, Frzb, ZNF384, Sntb2, Dgat2l6, Hmgb3, Tmprss11d, Cbx5, Nfia, Tnk2, SMR3B, Nrsn2, Nxph3, Il13, Pum1, Zfp202, Thsd4, Xrra1, Serpinb7, Maz, Atg9b, F13a1, Rbms3, Sstr2,
Cd84, Exosc1, Gpx8, Lsp1, Sertad2, Atoh8, Cep41, Ss18l1, Arhgap24, Fcmr, Mthfd2l, Clmp, Qrsl1, Lmnb2, N4bp2, Anapc16, Card11, Tgfbr3, Pfkfb2, Esyt2, Sel1l, Cpne8, Enpp6, Camkk2, Rasal2,
Idh3a, Cldn10, Slc34a2, Katnbl1, Tmem230, Pik3r3, Arx, Soat1, Rap2a, Fndc3a, Nedd9, Tet2, Rassf8, Tfec, Crybg2, Parg, Kcnv1, Ptgdr2, Fbxl2, Vcl, Alox8, Papss2, Gdnf, Bcl11b, Cnksr3,
Grpr, C1ORF116, Nup133, Atp10b, Dnajc22, Psmc5, Flvcr2, Rad23b, Hnf1b, Sos1, Arhgap6, Col5a2, Specc1, Kdm6a, Zcchc8, Nr2c1, Prrc2b, Kif3c, Bcat1, Mrpl11, Pex5, Rnf224, Fgf7, Il34, Rerg,
Osbpl3, Col15a1, Zfp704, Lpp, C6ORF89, Zfx, Ccdc3, Ptger2, Kank4, Sox6, Septin8, Celsr2, Slc25a23, Hpse2, Marcks, Dlc1, Med13l, Cipc, Psd3, Sh3rf1, Rpl41, Clip1, Gorasp2, Nrsn1, Barhl2,
Celf6, TLX1NB, Bet1l, Sec14l2, Lhx6, Zfp827, Tob1, Gnpat, Ube3b, Matcap1, Satb2, Sestd1, Gpam, Actr2, Dsc2, Kcnc2, Slc43a1, Map2k7, Zc3h12b, Ssx2ip, Pwwp3b, Cd93, Slc8a2, Inppl1, Wdtc1,
Marchf1, Dnaja4, Wnk1, Csmd2, Dnase2a, Pbrm1, Ermp1, Fstl1, SRSF8, Cops9, Plcxd3, Rer1, Fut9, Mcm9, Sh3tc2, Arl1, Angpt1, Kcnk10, Naa15, Ankrd49, Glipr1, Gfra1, Tead1, Tulp4, Siral2,
Slc17a6, Phactr2, Scai, C7ORF73, ZNF449, Bmpr2, Lmcd1, PNLIPRP3, Oscp1, Slc19a3, Stat2, Creb1, Sptssa, Atp1b4, Gpr83, Lrrc46, Osbpl1a, Glul, Abca9, Casp9, Angpt2, Gmeb2, Fzd3, Glis3, Rrbp1,
Tapt1, Slc36a2, Rnf4, Necab1, Sting1, Pex3, Plekhh3, Lrp8, Dph3, Brpf3, Tet3, Tmx3, Mmp16, Col9a2, Shank2, Parp14, Pnp, Zdhhc17, Etv5, Meltf, Npy1r, Lima1, Hmgn3, Negr1, Cadps2,
Rab11a, Dkk3, Uap1l1, FUT10, Tmeff2, Thoc2, Glg1, Dcp2, Fam107a, Dpysl5, Mtap, KIAA0355, Arsi, Cdc26, Creb3l1, Ubr3, Aard, Rbbp9, Ccdc87, Slit1, Mcf2, Slc37a1, Usp46, Plxna4, Bag1,
Reep6, Stn1, Zic5, Coq9, KIAA0825, Xylb, Ino80, Ntng1, C7ORF49, Nod2, Ttc13, Elovl6, Smad5, Lpar4, Trhde, Samd12, Gltp, Tmod2, Ubr1, Fmn1, Api5, Gcnt1, Tprg1, Rhou, Fam91a1,
Sbk1, Phox2b, Traf3, Gria4, Wdr35, Otx2, Tspan18, Ywhab, Mat2b, Nicn1, Myo1d, Pals1, Raver2, Trub2, Caln1, Cimap2, Srsf7, Agfg2, Srrm4, Celsr1, Ifi44l, Arid5b, Jmjd6, Ddi1, Mrtfb,
Shc3, Arl6ip5, Atp11a, Alg10, Nf1, Adgrd1, Micos10, Gpt2, Chrac1, Sp6, Slc4a4, Rbm20, Ica1l, Unc5c, Raph1, Zdhhc3, Xkr8, Ablim3, Egln1, Ctif, Zfp473, Dedd, Gabre, N4bp2l1, Fry,
Pax3, Bean1, Adam22, Lrp1b, Rftn2, Gfi1b, Bnip3l, Fbh1, Rnf115, Nyap2, Tmem164, Dram1, Pgm2l1, Nudcd3, Snai2, Cep63, Dkk2, Purb, Rps6kl1, Vangl1, Gga2, Nav1, Cbl, Nipal3, Sike1,
Lsamp, Spag11a, Clec4e, Ank, Timp2, Pot1a, Kif21b, Xkr7, Mro, Vps26c, Esco2, Adamts5, Napb, Hnrnpul2, Mllt3, Lzts3, Nptxr, Smarcc2, Igf2r, Ankrd40, Ak4, Mfap5, P3h1, Zranb1, Dhdds, Cit,
Spag11b, Pak6, Abi2, Scn2a, Dab1, Tmem263, Bin3, Crebrf, Lzts2, Arhgef15, Dusp4, Adra2c, Vps26a, Vps33a, Rbm4, St3gal3, Camsap1, Fhod3, Ccdc68, Jmy, Lnpep, Akirin2, Clock, Pak2, Zfand3,
Sdhc, Ntn1, Ormdl1, Erbb4, Pmp22, Tmem243, Elavl3, Add2, Khdrbs2, Ptpn13, Tcf12, Creb3l2, F2rl1, Cenpp, Mmgt1, Syde1, Tmed10, Ptger3, Gabra4, Cntnap2, Bbs7, Pcsk2, Sdad1, Osbpl6, Hcn1,
Jph1, BAGE5, Agap1, Ap3m1, Acaca, Arhgap28, Rbm33, Tmem37, Frmd4a, Fn3krp, Sync, Pik3r1, Kcng1, Prnd, Trmt9b, BAGE2, Slc25a15, Fam234b, Atn1, Rbms2, Sprr4, Tmem167b, Wdr37, Sec62, Lrrn3,
Dlg2, Tsc1, Gda, Tex15, Lrch2, Evi2a, Hmox2, Tiparp, Ccbe1, Cdc42bpa, Atp8b4, Klhl32, Rbfox3, Ints3, Pax6, Adgrl3, Bsn, Kcnq5, Ascc1, Mpi, Ccdc88a, Ralgapa2, Ccr1, Synpo2l, Mllt1,
Psd2, Grip2, Ahsg, Ccna2, Mfrp, Paip2b, Dusp22, Dlec1, Gnl1, Chst9, Fam114a1, Onecut2, Tmem236, C8ORF46, Dnal1, Dthd1, Pah, Oxsr1, Rab43, Arl5a, Tut4, Entpd7, G3bp2, Cacng8, Chrng,
Cdhr3, Lrrc40, Kcnma1, Kcnq3, Anp32a, C3ORF70, Emcn, Bcl7a, Nrg1, Vgll3, Zfp36l1, Wdr5, Peg10, Duox2, Opn1mw, Lynx1, IGFL2, Scrib, KIAA0408, Sytl4, Dnaaf5, Hspa4l, Ppm1f, Adgra1, Mbnl3,
Mcrip1, Syvn1, Esr1, Arfgef2, Plcb4, Synj2, Rtf1, Clcn5, Usp31, Skida1, Itgb8, Ptp4a2, Ric8b, Galns, Tmem14c, Klhl42, Tubb1, Tspan33, Ppt1, Ccdc91, Zfp629, Ifnlr1, Isy1, Mtch2, Ptar1,
Pkp1, Tmed5, Hsdl2, Mmp13, Dydc1, Jak1, Rtl5, Arrb1, Crim1, Six1, Edar, Klhdc7b, Ppp1r26, Lrrc4, Gli2, Lypla1, Prrt4, Nrgn, Endou, Ttc33, Sox12, Tbx3, Phldb2, Cd180, Acsl1,
Cnga3, Pfkfb3, Asb6, Stpg1, Steap4, Trpm8, Zkscan1, Itpr2, Nipal1, Nnt, Dclk1, Zmat4, Dlgap1, Bcam, Tmem185b, Cgnl1, Wiz, Klhl20, Il12b, Tent5a, Ccn4, Nmral1, Lbh, Piezo2, Calm1,
Adamts6, Cib2, Alpk1, Mtf1, Mbnl2, Il1b, Zfp46, Cfap263, Drp2, Msantd3, Srgap3, Ints6, Rbm19, Cxadr, Plce1, Rabl6, Pofut1, Smad2, Acvrl1, Cds1, C15ORF62, Cd86, B3galt4, Ppp3r2, Psca,
Tsr1, Mafg, Inka2, Cysltr2, Mtg2, Mmp28, Snx31, Ankrd26, Rnf24, Abl1, Rcor1, Pcgf5, Polr1f, Sspn, Jph4, Zfp609, Slc12a8, Mnt, Plekhm3, Usp12, Hephl1, C19ORF44, Palld, Runx1, Pacsin1,
Samd10, Entpd1, Ptch1, Snx7, Igfbp5, Cand1, Ppcdc, Kctd15, Ccnk, Capza2, Dcaf10, Pdk3, Prkcsh, Fads2, Zc3h4, Elovl4, Creb5, Atrx, Dgcr8, Pou2f2, Ctsc, Itpkb, Ppara, Myo5a, Scn8a,
R3hdm4, Tspan11, Tg, Per1, Cpeb3, Aak1, Mrap, Frk, Slc25a42, Mgll, Enpp1, Arsk, Col19a1, Dcaf8, C17ORF107, Cmklr1, Pdzd4, Efcab5, C11ORF52, Heatr6, Xrn1, Ttbk1, Rtn4rl1, Src, Pag1, Pappa,
Ap5m1, Gab2, Dlx6, Pfn2, ADSS, Tmem170b, Clasp2, Spry2, Galnt10, Uvrag, Uqcrb, Tmem229b, Abcf1, Gnb1l, Kif1b, Adcy7, Wdcp, C2ORF68, Nova1, Snrnp40, Hipk2, Gm14569, Phf6, Gpr61, Usp24,
Ccdc50, Septin6, Slc7a11, PRR34, Stxbp5l, Esrrg, Lysmd3, Commd9, Lrrc51, Ptpn3, Gbp2b
